GO term: chromosome, centromeric region
Species: Schizosaccharomyces pombe
Database: Gene Ontology annotations
Description: The region of a chromosome that includes the centromeric DNA and associated proteins. In monocentric chromosomes, this region corresponds to a single area of the chromosome, whereas in holocentric chromosomes, it is evenly distributed along the chromosome.
Identifier: GO:0000775
Synonyms: centromere complex; chromosome, centric region
Parent terms: is a chromosomal region
Child terms with annotated genes: condensed chromosome, centromeric region (86); pericentric heterochromatin (62); chromosome, centromeric core domain (26); CENP-T-W-S-X complex (4)
Aspect: cellular component
Evidence codes: EXP inferred from experiment; IBA biological aspect of ancestor; IDA direct assay; IEA electronic annotation; NAS non-traceable author statement

Genes annotated directly (27):
- ark1 (aurora kinase): is active in, IDA (existence overlaps meiotic metaphase I) PMID:26696398
- brc1 (BRCT domain protein Brc1): is active in, IDA (existence overlaps mitotic S phase) PMID:20661445
- bub1 (protein kinase Bub1): is active in, IDA (existence overlaps meiotic metaphase I) PMID:12606573; IDA (existence overlaps meiotic anaphase I) PMID:12606573 | located in, IEA
- ccp1 (CENP-A histone disassembly chaperone Ccp1): is active in, IDA (existence overlaps mitotic interphase) PMID:29899117
- cnp1 (centromere-specific histone H3 CENP-A): is active in, IDA PMID:10864871; IDA (coincident with SO:0001798) PMID:18077559; IDA PMID:26275423 | located in, IEA
- cnp20 (centromere receptor protein cnp20): is active in, IDA PMID:26275423
- cnp3 (centromere protein): is active in, IDA PMID:26275423
- csm1 (microtubule-site clamp monopolin complex subunit Csm1/Pcs1): is active in, IDA (existence overlaps meiotic cell cycle phase) PMID:12689592; IDA (existence overlaps mitotic cell cycle phase) PMID:12689592 | located in, IEA
- dcc1 (Ctf18 RFC-like complex subunit Dcc1): is active in, IBA
- mis16 (histone H4 chaperone, CENP-A recruiting complex CENP-A chaperone Mis16): is active in, IDA PMID:28827290 | located in, NAS PMID:31371524; IEA
- mis18 (kinetochore protein Mis18): is active in, IBA | located in, NAS PMID:31371524; IEA
- mis19 (protein Mis19): located in, NAS PMID:31371524; IEA
- mis20 (protein Mis20): located in, NAS PMID:31371524; IEA
- mis6 (centromere connector protein mis6): is active in, IDA PMID:26275423 | located in, IEA
- mlo3 (RNA-binding protein Mlo3): is active in, IDA PMID:21892171
- ndc80 (protein Ndc80): is active in, IDA PMID:11266451 | located in, IEA
- nuf2 (protein Nuf2): is active in, IDA PMID:11266451
- paa1 (serine/threonine protein phosphatase PP2A scaffold subunit Paa1): is active in, IDA (existence overlaps meiotic anaphase I) PMID:16541024
- par1 (serine/threonine protein phosphatase PP2A regulatory subunit B-56 Par1): is active in, IDA (existence overlaps meiotic anaphase I) PMID:16541024
- ppa2 (serine/threonine protein phosphatase PP2A catalytic subunit Ppa2): is active in, IDA (existence overlaps meiotic anaphase I) PMID:16541024
- rad51 (RecA family recombinase RAD51): is active in, IDA (existence overlaps mitotic S phase) PMID:18923422
- scm3 (CENP-A histone chaperone Scm3): is active in, IDA PMID:26275423
- sgo1 (shugoshin Sgo1): is active in, IDA (existence overlaps meiotic anaphase I) PMID:16541024 | located in, IEA
- sgo2 (shugoshin Sgo2): is active in, IDA PMID:26804021 | located in, IEA
- sld3 (DNA replication pre-initiation complex subunit Sld3): is active in, IBA
- slx8 (SUMO-targeted ubiquitin-protein ligase E3 Slx8): is active in, EXP (existence overlaps single-celled organism vegetative growth phase) PMID:39786922
- spc24 (protein Spc24): is active in, IDA PMID:11266451

Genes annotated directly: located in, IEA (23):
- ago1 (argonaute)
- ams2 (GATA-type transcription factor Ams2)
- bir1 (survivin Bir1)
- bub3 (mitotic spindle checkpoint WD repeat protein Bub3)
- cbh1 (CENP-B protein 1)
- cbh2 (CENP-B protein 2)
- clr1 (SHREC complex intermodule linker subunit Clr1)
- clr2 (SHREC complex subunit Clr2)
- clr3 (class 2 histone deacetylase Clr3)
- mal2 (kinetochore protein mal2)
- mde4 (microtubule-site clamp monopolin complex subunit Mde4)
- mis12 (MIS12/MIND complex Mis12)
- mis14 (MIS12/MIND complex Mis14/Nsl1)
- mis17 (kinetochore protein Mis17)
- mit1 (SHREC complex ATP-dependent chromatin remodeller Mit1)
- moa1 (meikin)
- pds5 (sister chromatid cohesion factor Pds5)
- psc3 (mitotic cohesin complex non-SMC subunit Psc3)
- rad21 (mitotic cohesin complex non-SMC subunit Rad21)
- rdp1 (RNA-directed RNA polymerase (RDRC) Rdp1)
- sim4 (kinetochore protein sim4)
- sir2 (histone deacetylase, Sirtuin family, NAD-dependent Sir2)
- spt4 (DSIF transcription elongation factor complex subunit Spt4)

Complexes and other annotated entities (1):
- CENP-A recruiting complex: located in, NAS PMID:31371524

Further genes annotated to more specific terms (109):
alp14, alp7, ask1, cbp1, cdc2, chp1, chp2, cid12, clp1, clr4, cnd1, cnd2, cnl2, csi1, cul4, cut14, cut4, cut7, cut9, cwf10, dad1, dad2, dad3, dad4, dad5,
dam1, dcr1, dis1, dis2, dsh1, duo1, epe1, ers1, fta1, fta2, fta3, fta4, fta6, fta7, gcn5, grc3, hht1, hht2, hht3, hrk1, hrp1, hrr1, hst2, hst4, hta1,
hta2, ima1, klp2, klp5, klp6, lem2, lid2, lsd1, lsd2, mad1, mad2, mad3, man1, mhf1, mhf2, mis13, mis15, mms19, moc3, mph1, mst1, nbl1, nnf1, nse4, nsk1,
nur1, peg1, phf1, phf2, php2, php3, php5, pic1, pkl1, pku70, plo1, psm1, psm3, pst1, raf1, raf2, rbx1, rec8, rik1, rpb2, slp1, sos7, spc19, spc25, spc34,
spc7, spt6, spt7, stc1, swi6, tas3, top2, tri1, wip1
